# dystonia 9

Organism: Danio rerio
Source: Alliance of Genome Resources disease annotations
Evidence codes: IEA electronic annotation

A dystonia that is characterized by paroxysmal choreoathetosis and progressive spastic paraplegia, with episodes often precipitated by alcohol, fatigue, or emotional stress, and that has material basis in autosomal dominant inheritance of heterozygous mutation in the solute carrier family 2 member 1 (SLC2A1) gene on chromosome 1p34.

Associated genes (2):
- slc2a1a (solute carrier family 2 member 1a): implicated via orthology, IEA based on SLC2A1 (Hsa)
- slc2a1b (solute carrier family 2 member 1b): implicated via orthology, IEA based on SLC2A1 (Hsa)

Identifier: DOID:0090044
Synonyms: DYT9; episodic choreoathetosis/spasticity; kinesigenic choreoathetosis with episodic ataxia and spasticity; paroxysmal choreoathetosis with episodic ataxia; paroxysmal choreoathetosis with spasticity
Parent terms: is a autosomal dominant disease; is a glucose transporter type 1 deficiency syndrome; is a dystonia; is a Muscle Spasticity
